MP_ABNORMAL_COCHLEAR_OUTER_HAIR_CELL_NUMBER
Mus musculus, MSigDB 2026.2.Mm, Mammalian Phenotype Ontology

abnormal number of the columnar outer hair sensory cells of the organ of Corti

Exact source: MP:0004400

Members (52):
- Slc44a2 (solute carrier family 44, member 2)
- Cldn9 (claudin 9)
- Fgfr3 (fibroblast growth factor receptor 3)
- Nr2f1 (nuclear receptor subfamily 2, group F, member 1)
- Notch1 (notch 1)
- Col11a1 (collagen, type XI, alpha 1)
- Vangl2 (VANGL planar cell polarity 2)
- Tshr (thyroid stimulating hormone receptor)
- Eya1 (EYA transcriptional coactivator and phosphatase 1)
- Nog (noggin)
- Ush2a (usherin)
- Ldhb (lactate dehydrogenase B)
- Hr (Hr, lysine demethylase and nuclear receptor corepressor)
- Igf1r (insulin-like growth factor I receptor)
- Ap1g1 (adaptor protein complex AP-1, gamma 1 subunit)
- Hes5 (hes family bHLH transcription factor 5)
- Hgf (hepatocyte growth factor)
- Cdkn1b (cyclin dependent kinase inhibitor 1B)
- Hes1 (hes family bHLH transcription factor 1)
- Jag1 (jagged 1)
- Cdkn2d (cyclin dependent kinase inhibitor 2D)
- Gas2 (growth arrest specific 2)
- Emx2 (empty spiracles homeobox 2)
- Fgfr1 (fibroblast growth factor receptor 1)
- Gsdme (gasdermin E)
- Crmp1 (collapsin response mediator protein 1)
- Tmprss3 (transmembrane protease, serine 3)
- Atp6v1b1 (ATPase, H+ transporting, lysosomal V1 subunit B1)
- Map3k1 (mitogen-activated protein kinase kinase kinase 1)
- Ptk7 (PTK7 protein tyrosine kinase 7)
- Myo3a (myosin IIIA)
- Slc12a7 (solute carrier family 12, member 7)
- Slc12a2 (solute carrier family 12, member 2)
- Alg10 (ALG10 alpha-1,2-glucosyltransferase)
- Spry2 (sprouty RTK signaling antagonist 2)
- Clrn1 (clarin 1)
- Fgf20 (fibroblast growth factor 20)
- Pou4f3 (POU domain, class 4, transcription factor 3)
- Cdh23 (cadherin related 23 (otocadherin))
- Slc26a5 (solute carrier family 26, member 5)
- Nptn (neuroplastin)
- Klc2 (kinesin light chain 2)
- Mif (macrophage migration inhibitory factor (glycosylation-inhibiting factor))
- Cys1 (cystin 1)
- Gfi1 (growth factor independent 1 transcription repressor)
- Kcne1 (potassium voltage-gated channel, Isk-related subfamily, member 1)
- Cachd1 (cache domain containing 1)
- Thrb (thyroid hormone receptor beta)
- Myo7a (myosin VIIA)
- Acan (aggrecan)
- Jag2 (jagged 2)
- Chd7 (chromodomain helicase DNA binding protein 7)
